Organism: Homo sapiens
Source: miEAA, GO Annotations indirect mature

microRNAs (313):
hsa-miR-5571-3p hsa-miR-92a-3p hsa-miR-1305 hsa-miR-7106-3p hsa-miR-381-3p hsa-miR-939-5p hsa-miR-193b-3p hsa-miR-3153 hsa-miR-6842-5p hsa-miR-1343-5p hsa-miR-218-5p hsa-miR-98-3p hsa-miR-6787-5p hsa-miR-204-3p hsa-miR-200a-3p hsa-miR-455-3p hsa-miR-5691 hsa-miR-330-5p hsa-miR-1275 hsa-miR-5588-3p hsa-miR-4688 hsa-miR-551b-5p hsa-miR-4270 hsa-miR-20b-3p hsa-miR-8485
hsa-miR-7110-5p hsa-miR-4646-5p hsa-miR-548f-5p hsa-miR-4441 hsa-miR-548g-5p hsa-miR-424-5p hsa-miR-15a-5p hsa-miR-6832-3p hsa-miR-6879-5p hsa-miR-185-3p hsa-miR-4776-5p hsa-miR-564 hsa-miR-376a-5p hsa-miR-3689a-3p hsa-miR-6086 hsa-miR-627-5p hsa-miR-3658 hsa-miR-3192-5p hsa-miR-658 hsa-miR-512-5p hsa-miR-93-3p hsa-miR-107 hsa-miR-8089 hsa-miR-222-3p hsa-miR-744-5p
hsa-miR-3622a-5p hsa-miR-526b-5p hsa-miR-7111-3p hsa-miR-7843-5p hsa-miR-4436b-3p hsa-miR-5193 hsa-miR-7114-5p hsa-miR-302b-3p hsa-miR-32-5p hsa-miR-3973 hsa-miR-4709-3p hsa-miR-5196-5p hsa-miR-335-3p hsa-miR-4325 hsa-miR-7109-5p hsa-miR-21-5p hsa-miR-375-3p hsa-miR-125a-5p hsa-miR-3179 hsa-miR-6753-5p hsa-miR-6077 hsa-miR-372-3p hsa-miR-6754-5p hsa-miR-16-5p hsa-miR-361-5p
hsa-miR-103a-3p hsa-miR-6834-5p hsa-miR-6894-5p hsa-miR-6888-5p hsa-miR-3183 hsa-miR-607 hsa-miR-15b-5p hsa-miR-4789-3p hsa-miR-377-5p hsa-miR-6852-5p hsa-let-7b-3p hsa-miR-8054 hsa-miR-7106-5p hsa-miR-6883-5p hsa-miR-24-3p hsa-miR-497-5p hsa-miR-4666a-3p hsa-miR-5702 hsa-miR-490-3p hsa-miR-548aj-5p hsa-miR-363-3p hsa-miR-4433a-3p hsa-miR-4731-3p hsa-miR-3194-3p hsa-miR-6825-5p
hsa-miR-4797-5p hsa-miR-6846-3p hsa-miR-4728-5p hsa-miR-18a-5p hsa-miR-6845-3p hsa-miR-6751-5p hsa-miR-4284 hsa-miR-6788-5p hsa-miR-186-5p hsa-miR-3619-3p hsa-miR-3926 hsa-miR-3122 hsa-miR-367-3p hsa-miR-25-3p hsa-miR-6507-3p hsa-miR-4719 hsa-miR-302c-3p hsa-miR-6733-5p hsa-miR-6837-5p hsa-miR-3613-3p hsa-miR-129-1-3p hsa-miR-7850-5p hsa-miR-6757-3p hsa-miR-937-5p hsa-miR-450a-2-3p
hsa-miR-326 hsa-miR-122-5p hsa-miR-887-5p hsa-miR-4685-5p hsa-miR-6513-5p hsa-miR-128-3p hsa-miR-6124 hsa-miR-302e hsa-miR-1301-5p hsa-miR-302a-3p hsa-miR-4801 hsa-miR-5186 hsa-miR-134-3p hsa-miR-6735-5p hsa-miR-9500 hsa-miR-98-5p hsa-miR-6817-3p hsa-miR-3154 hsa-miR-4648 hsa-miR-6803-5p hsa-miR-510-3p hsa-miR-4632-5p hsa-miR-30b-3p hsa-miR-503-5p hsa-miR-7851-3p
hsa-miR-7975 hsa-miR-646 hsa-miR-186-3p hsa-miR-4283 hsa-miR-3185 hsa-miR-520a-3p hsa-miR-5698 hsa-miR-4746-3p hsa-miR-4667-3p hsa-miR-7703 hsa-miR-3175 hsa-miR-6835-5p hsa-miR-6779-3p hsa-miR-129-2-3p hsa-miR-203b-3p hsa-miR-143-5p hsa-miR-3135b hsa-miR-6769b-3p hsa-miR-4768-3p hsa-miR-4524a-5p hsa-miR-92b-3p hsa-miR-4423-3p hsa-miR-665 hsa-miR-6516-5p hsa-miR-4667-5p
hsa-miR-4789-5p hsa-miR-190a-3p hsa-miR-5003-5p hsa-miR-25-5p hsa-miR-300 hsa-miR-1256 hsa-miR-1470 hsa-miR-2114-5p hsa-miR-4666a-5p hsa-miR-302d-3p hsa-miR-6739-5p hsa-miR-520c-3p hsa-miR-3689b-3p hsa-miR-4287 hsa-miR-4489 hsa-miR-5011-5p hsa-miR-1273h-5p hsa-miR-5572 hsa-miR-6752-5p hsa-miR-4665-5p hsa-miR-141-3p hsa-miR-376a-2-5p hsa-miR-3121-5p hsa-miR-1287-3p hsa-miR-4430
hsa-miR-197-5p hsa-miR-6828-5p hsa-miR-383-3p hsa-miR-30c-2-3p hsa-miR-6859-3p hsa-miR-26a-5p hsa-miR-6849-3p hsa-miR-6805-3p hsa-miR-3132 hsa-miR-384 hsa-miR-548c-3p hsa-miR-7977 hsa-miR-7856-5p hsa-miR-4279 hsa-miR-6743-5p hsa-miR-3689c hsa-miR-483-3p hsa-miR-4654 hsa-miR-6074 hsa-miR-140-3p hsa-miR-450a-1-3p hsa-miR-520e-3p hsa-miR-6763-5p hsa-miR-410-3p hsa-miR-615-3p
hsa-miR-6499-3p hsa-miR-548s hsa-miR-5582-5p hsa-miR-4314 hsa-miR-513b-5p hsa-miR-3924 hsa-miR-486-3p hsa-miR-6780a-5p hsa-miR-619-5p hsa-miR-5093 hsa-miR-34c-3p hsa-miR-5584-5p hsa-miR-4271 hsa-miR-195-5p hsa-miR-4694-3p hsa-miR-6734-5p hsa-miR-496 hsa-miR-4524b-5p hsa-miR-484 hsa-miR-6779-5p hsa-miR-663a hsa-miR-656-3p hsa-miR-3652 hsa-miR-149-3p hsa-miR-1226-5p
hsa-miR-6799-5p hsa-miR-6785-5p hsa-miR-548p hsa-miR-211-3p hsa-miR-4761-3p hsa-miR-34a-5p hsa-miR-654-3p hsa-miR-520b-3p hsa-miR-320a-3p hsa-miR-3913-5p hsa-miR-4469 hsa-miR-409-3p hsa-miR-1233-5p hsa-miR-4668-5p hsa-miR-2278 hsa-miR-4687-5p hsa-miR-548av-5p hsa-miR-432-5p hsa-miR-6838-5p hsa-miR-3133 hsa-miR-4723-3p hsa-miR-3616-3p hsa-miR-5004-3p hsa-miR-377-3p hsa-miR-6778-5p
hsa-miR-335-5p hsa-miR-548k hsa-miR-6506-5p hsa-miR-520d-3p hsa-let-7a-3p hsa-miR-4767 hsa-miR-4747-5p hsa-miR-651-3p hsa-miR-8081 hsa-miR-6079 hsa-miR-4260 hsa-miR-548x-5p hsa-miR-373-3p hsa-miR-4721 hsa-miR-3190-5p hsa-miR-6502-5p hsa-miR-30c-1-3p hsa-miR-6771-3p hsa-miR-4769-5p hsa-miR-26b-5p hsa-miR-3614-3p hsa-miR-660-3p hsa-miR-3606-5p hsa-miR-1278 hsa-miR-6720-3p
hsa-let-7f-1-3p hsa-miR-203a-3p hsa-miR-4683 hsa-miR-4326 hsa-miR-1277-5p hsa-miR-3150a-3p hsa-miR-504-3p hsa-miR-6513-3p hsa-miR-1908-5p hsa-miR-4700-5p hsa-miR-541-5p hsa-miR-671-5p hsa-miR-5690

microRNA set: acetylglucosaminyltransferase activity (GO:0008375)
